Transcription factor: LHX8 (LIM homeobox 8)
Species: Homo sapiens
Database: ChEA3 tissue library, pancreas
Content: genes co-expressed with the factor in samples of this tissue

Co-expressed genes (300):
TMEM235, FOXN1, RHO, CLEC4E, FOXN4, RP11-56P9.10, DUX4L16, DUX4L46, ANHX, GRAMD4P1, DUX4L19, CDC27P1, USP17L9P, GPR31, DUX4L18, RIMBP3, RP11-564C4.4, FAM90A12, CICP19, MTCO1P1, DRD5P2, RP11-358N4.3, ABHD17AP7, KNCN, TBC1D3P3,
ELOA2, OLIG2, RILPL2, TGIF2LX, LELP1, DUX4L26, FAM90A24, PPP1R26P5, PATE2, AC009299.4, LRRTM4, DUX4L17, AC005034.2, CLEC18C, REXO1L2P, OTOF, SPATA31D4, ST6GALNAC2P1, RP11-775L16.1, PRB1, GOLGA8DP, RP11-583F24.4, ACTL7B, RP5-947P14.2, RP3-359N14.1,
SAPCD2P4, LPAL2, SPPL2C, RP11-69H7.2, FAM90A10, STARP1, RP11-19P22.7, SPAG11A, SPDYE15, CLEC18A, AQP7, C1QTNF9, RP11-548K12.13, KRT3, FYB2, SIRPB1, PRM2, BCRP2, DNM1P34, SUCLG2P4, SLC38A9, RP11-427G18.1, POTEB3, FAM90A23, NOBOX,
RP11-546B8.6, ADAM6, HTR3D, C4BPB, C12orf60, KRT71, RP11-766F14.2, MZB1, AC008132.13, TLX2, PPP1R26P3, AP005901.1, IGHV3-75, CNN2P7, GARIN3, BBS5, FAM8A2P, REXO1L3P, LRTM2, OTOG, OR4B1, SAPCD2P1, TSSC2, LYZL6, MYOD1,
CSPG4P4Y, DRC11L, LINC02898, ADH4, RP11-822E23.5, CTD-2024I7.1, DUX4L25, CABP1, RP11-339F13.2, HECW1, MS4A6A, BX004987.1, PSMB11, AF238378.7, RP11-10O17.1, MED9, RP11-24M17.5, TBC1D29P, POM121L12, DNAH11, GDF2, ZIC4, ZAN, KIR3DX1, CES3,
FAM197Y8, CAPS2, GADL1, MS4A4E, OSBPL9P1, GTF2IP13, AZGP1P1, FOXI2, CT476828.20, DMRTB1, MRGPRX4, KLK3, AMDHD1, FAM231A, DNM1P51, OR11A1, RP11-395C17.1, ACSM5P1, RP11-347H15.1, SHANK1, BSNDP4, PLA2G2F, AC007322.7, NANOS2, RP11-192H23.4,
RP11-395L14.13, NPAP1P6, OR13C1P, OR51I1, CLXN, DUX4L33, KLF8, DLGAP2, RP11-74M13.4, RP11-554D14.1, BCAP31P2, AC009299.5, OR2M3, SLC14A2, H1-4, DUX4, SLC22A20P, MYO5BP3, CDC27P3, SLC7A15P, SLC25A40, MRPL49P2, MOXD2P, METTL21A, MRPS5,
ADGRF5P1, OPN4, GS1-388B5.6, TTC34, PPY2P, ANKLE1, ZNF200, ZNF705G, CICP26, PHKG1P1, WDR89, FP325317.1, LCT, REXO1L1P, TUBB1P2, ARHGAP28, RP11-726G1.1, MGAT2P1, DYNAP, LPO, CDH8, AC010141.6, BPIFB6, NOS2P1, PATE4,
ST8SIA1, USP17L2, MFRP, OR4S1, LMAN1L, ELL2P2, NANOGP9, RP11-483E23.4, WI2-88277B6.1, TSPY3, TTC7B, SLC35G4, TOR1AIP2, OR10N1P, ADAMTS7P1, IFNL4, GARRE1, RGR, RP5-1063M23.3, CYP4F9P, H2BC18, LILRB5, POU2AF1, SLC22A2, TBPL2,
ARL17A, SLC2A5, ACSM2A, ROCK1P1, RP11-107P7.6, ELK1P1, CHP2, PRYP1, EPS15P1, ANKRD20A19P, OR51M1, GU182352.1, OR2M1P, PRR23B, SPATA31C1, CKBP1, FEM1AP3, HCG4P8, ERVW-1, TRBJ1-2, PRAMENP, RP11-294C11.9, ZFPM2, CICP20, RP5-1000K24.2,
SHC4, SPATA31E2P, CENPUP1, ABCG4, OR2H1, SLC20A1P3, ZNF470, CCDC27, USP17L23, IL6RP1, PABPC1P8, DUX4L8, PRKACG, RP11-347H15.6, CICP13, OR14C36, IGLV4-3, RP11-402K9.1, AC018717.2, CICP11, OR5A2, PCARE, RP11-308D16.2, GSG1L, VN1R4,
KLRD1, DNAJB8, CECR7, SMAD2, CTD-2396E7.7, OR2M5, BCRP3, RP11-753G20.2, CYB5R4, AC105342.1, TPRX2, RP11-232A1.2, LECT2, CDH16, C15orf40, HDGFL1, RP11-15B24.3, AIRE, LL22NC03-88E1.18, MYO18B, CYB5R5, MYF5, GAS2L1P1, MTCO3P39, TPH2
